Compounds and their targets, Probes & Drugs
Organism: Homo sapiens

PD228777: FABP4 (cellular pActivity 6.42)
Carbazole Butanoic Acid: FABP4 (inhibitor; biochemical pActivity 6.24); FABP5 (inhibitor; biochemical pActivity 5.17)
HM 50316: FABP4 (inhibitor; biochemical pActivity 9.0)
Carbazole-9-yl-propionic acid: FABP5 (biochemical pActivity 4.52); FABP4 (biochemical pActivity 5.03); FABP3 (biochemical pActivity 5.24)
PMID27109571-Compound-38: FABP5 (biochemical pActivity 4.83); FABP4 (biochemical pActivity 6.7)
FABP4/5-IN-5: FABP5 (biochemical pActivity 4.97); FABP4 (biochemical pActivity 5.14)
PMID27109571-Compound-12: FABP5 (biochemical pActivity 5.32); FABP4 (biochemical pActivity 7.38)
PD182520: FABP5 (biochemical pActivity 5.52); FABP4 (biochemical pActivity 6.1)
PD157320: FABP5 (biochemical pActivity 5.76)
PMID27109571-Compound-21: FABP5 (biochemical pActivity 5.91); FABP4 (biochemical pActivity 6.96)
PMID27109571-Compound-14: FABP5 (biochemical pActivity 6.74); FABP4 (biochemical pActivity 7.35)
PMID27109571-Compound-23: FABP5 (biochemical pActivity 7.16); FABP4 (biochemical pActivity 8.0)
PMID27109571-Compound-19: FABP5 (biochemical pActivity 7.21); FABP4 (biochemical pActivity 7.89)
PMID27109571-Compound-37: FABP5 (biochemical pActivity 7.22); FABP4 (biochemical pActivity 7.52)
PMID27109571-Compound-26: FABP5 (biochemical pActivity 7.7); FABP4 (biochemical pActivity 7.7)
compound 13 [PMID: 17502136]: FABP5 (inhibitor; biochemical pActivity 8.7); FABP3 (inhibitor; biochemical pActivity 8.4); FABP4 (inhibitor; biochemical pActivity 8.7)
PD179872: FABV (biochemical pActivity 5.52); INHA (biochemical pActivity 7.4)
PD193969: FABZ (inhibitor; covalent)
compound M1: FADD32 (biochemical pActivity 4.29)
PD242670: FADS1 (biochemical pActivity 6.29)
WAY-614448: FADS1 (biochemical pActivity 6.58)
Anthranilicanilide: FADS1 (biochemical pActivity 7.24; cellular pActivity 7.54)
PD241585: FADS1 (biochemical pActivity 7.82)
T 3364366: FADS1 (biochemical pActivity 8.14; cellular pActivity 8.72); FADS2 (biochemical pActivity 5.21)
FLUFENACET: FAE1 (biochemical pActivity 7.0)
PD237680: FANCF (biochemical pActivity 4.45); HES1 (biochemical pActivity 4.45)
BDBM50434165: FAP (biochemical pActivity 8.04; cellular pActivity 8.04); PREP (biochemical pActivity 5.21)
BR102910: FAP (biochemical pActivity 8.7); PREP (biochemical pActivity 4.31)
SP-13786: FAP (biochemical pActivity 9.6); DPP4 (biochemical pActivity 5.13); PITRM1 (biochemical pActivity 6.7)
FAPI-4: FAP (biochemical pActivity 9.68); PREP (biochemical pActivity 5.08)
Ac-Gly-BoroPro: FAP (cellular pActivity 6.91)
cefcapene pivoxil: FAP (cellular pActivity 6.98); DACB (inhibitor; covalent)
FAPI-2: FAP (cellular pActivity 7.68)
PD234982: FAP (covalent)
PD234990: FAP (covalent; biochemical pActivity 4.85)
PD234984: FAP (covalent; biochemical pActivity 5.89)
PD234991: FAP (covalent; biochemical pActivity 6.14)
PD234986: FAP (covalent; biochemical pActivity 6.7)
AZD2389: FAP (inhibitor; biochemical pActivity 9.44)
PD119297: FARS2 (biochemical pActivity 5.5)
